# DSC2

Organism: Homo sapiens
Source: miEAA, NPInter mature

microRNAs (49):
- hsa-miR-92b-3p
- hsa-miR-25-3p
- hsa-miR-137-3p
- hsa-miR-3163
- hsa-miR-4325
- hsa-miR-218-1-3p
- hsa-miR-1270
- hsa-miR-32-3p
- hsa-miR-4287
- hsa-miR-130a-3p
- hsa-miR-126-3p
- hsa-miR-29c-3p
- hsa-miR-2054
- hsa-miR-29a-3p
- hsa-miR-300
- hsa-miR-507
- hsa-miR-363-3p
- hsa-miR-499a-3p
- hsa-miR-557
- hsa-miR-620
- hsa-miR-367-3p
- hsa-miR-3117-3p
- hsa-miR-323a-3p
- hsa-miR-7-1-3p
- hsa-miR-211-5p
- hsa-miR-128-3p
- hsa-miR-647
- hsa-miR-183-3p
- hsa-miR-379-3p
- hsa-miR-587
- hsa-miR-4275
- hsa-miR-23b-3p
- hsa-miR-374a-3p
- hsa-miR-570-3p
- hsa-miR-23a-3p
- hsa-miR-607
- hsa-miR-381-3p
- hsa-miR-411-3p
- hsa-miR-29b-2-5p
- hsa-miR-374b-3p
- hsa-miR-204-5p
- hsa-miR-92a-1-5p
- hsa-miR-7-2-3p
- hsa-miR-633
- hsa-miR-592
- hsa-miR-664a-3p
- hsa-miR-205-3p
- hsa-miR-603
- hsa-miR-369-3p
